# pigment granule maturation

Organism: Drosophila melanogaster
Source: Gene Ontology annotations
Aspect: biological process
Evidence codes: IMP mutant phenotype

Steps required to form a membrane-bounded organelle into a pigment granule containing pigment. Maturation is a developmental process, independent of morphogenetic (shape) change, that is required for a cell or structure to attain its fully functional state.

Genes annotated directly (7):
- ca (claret): involved in, IMP PMID:21746852
- car (carnation): involved in, IMP PMID:21746852
- g (garnet): involved in, IMP PMID:21746852
- HPS4 (Hermansky-Pudlak Syndrome 4): involved in, IMP PMID:21746852
- p (pink): involved in, IMP PMID:21746852
- Rab32 (Rab32): involved in, IMP PMID:21746852
- rb (ruby): involved in, IMP PMID:21746852

Further genes annotated to more specific terms (1):
Blos3

Identifier: GO:0048757
Parent terms: is a developmental maturation; is a cellular pigment accumulation; part of pigment cell differentiation
Child terms with annotated genes: endosome to pigment granule transport (1)
